microRNA set: response to bacterium (GO:0009617)
Species: Mus musculus
Database: miEAA, GO Annotations indirect mature

microRNAs (233):
mmu-let-7b-5p, mmu-let-7e-5p, mmu-miR-105, mmu-miR-10a-5p, mmu-miR-10b-5p, mmu-miR-1187, mmu-miR-1188-5p, mmu-miR-1192, mmu-miR-1194, mmu-miR-1195, mmu-miR-1198-5p, mmu-miR-1199-5p, mmu-miR-122-5p, mmu-miR-124-3p, mmu-miR-125a-5p, mmu-miR-125b-5p, mmu-miR-1264-3p, mmu-miR-126a-5p, mmu-miR-127-3p, mmu-miR-129-1-3p, mmu-miR-129-2-3p, mmu-miR-129-5p, mmu-miR-135a-5p, mmu-miR-135b-5p, mmu-miR-136-5p,
mmu-miR-138-5p, mmu-miR-139-5p, mmu-miR-143-3p, mmu-miR-146a-5p, mmu-miR-148a-3p, mmu-miR-148b-3p, mmu-miR-149-5p, mmu-miR-150-5p, mmu-miR-152-3p, mmu-miR-15a-5p, mmu-miR-17-5p, mmu-miR-181a-5p, mmu-miR-181b-5p, mmu-miR-181c-5p, mmu-miR-181d-5p, mmu-miR-182-5p, mmu-miR-184-3p, mmu-miR-1843a-3p, mmu-miR-1843a-5p, mmu-miR-186-5p, mmu-miR-1894-5p, mmu-miR-1895, mmu-miR-1896, mmu-miR-1897-5p, mmu-miR-1903,
mmu-miR-190a-5p, mmu-miR-1912-3p, mmu-miR-1927, mmu-miR-1930-5p, mmu-miR-1938, mmu-miR-1943-5p, mmu-miR-1948-3p, mmu-miR-1949, mmu-miR-1953, mmu-miR-1955-3p, mmu-miR-1958, mmu-miR-1960, mmu-miR-1970, mmu-miR-1971, mmu-miR-1981-5p, mmu-miR-19b-3p, mmu-miR-1b-5p, mmu-miR-201-5p, mmu-miR-203-3p, mmu-miR-205-5p, mmu-miR-207, mmu-miR-208a-5p, mmu-miR-210-5p, mmu-miR-2136, mmu-miR-216b-5p,
mmu-miR-22-3p, mmu-miR-221-3p, mmu-miR-223-3p, mmu-miR-23a-3p, mmu-miR-24-3p, mmu-miR-27a-3p, mmu-miR-28a-5p, mmu-miR-290a-5p, mmu-miR-291a-3p, mmu-miR-291b-3p, mmu-miR-292a-5p, mmu-miR-294-3p, mmu-miR-295-3p, mmu-miR-296-3p, mmu-miR-296-5p, mmu-miR-297a-5p, mmu-miR-297b-3p, mmu-miR-297b-5p, mmu-miR-297c-5p, mmu-miR-298-5p, mmu-miR-29a-3p, mmu-miR-301b-3p, mmu-miR-302a-3p, mmu-miR-302b-3p, mmu-miR-302d-3p,
mmu-miR-3064-5p, mmu-miR-3071-5p, mmu-miR-3074-1-3p, mmu-miR-3077-3p, mmu-miR-3082-3p, mmu-miR-3082-5p, mmu-miR-3085-3p, mmu-miR-3086-3p, mmu-miR-3089-3p, mmu-miR-3089-5p, mmu-miR-3097-3p, mmu-miR-3097-5p, mmu-miR-3099-3p, mmu-miR-30e-5p, mmu-miR-3102-3p, mmu-miR-3105-5p, mmu-miR-3106-5p, mmu-miR-3110-5p, mmu-miR-324-3p, mmu-miR-329-3p, mmu-miR-33-5p, mmu-miR-335-3p, mmu-miR-338-5p, mmu-miR-339-5p, mmu-miR-340-5p,
mmu-miR-342-3p, mmu-miR-343, mmu-miR-344d-3p, mmu-miR-344e-3p, mmu-miR-3473c, mmu-miR-3473d, mmu-miR-3474, mmu-miR-351-5p, mmu-miR-362-3p, mmu-miR-362-5p, mmu-miR-363-5p, mmu-miR-369-3p, mmu-miR-374b-5p, mmu-miR-377-3p, mmu-miR-378b, mmu-miR-410-3p, mmu-miR-425-5p, mmu-miR-433-3p, mmu-miR-448-3p, mmu-miR-450b-3p, mmu-miR-451a, mmu-miR-452-3p, mmu-miR-465a-5p, mmu-miR-465b-5p, mmu-miR-465c-5p,
mmu-miR-466a-3p, mmu-miR-466a-5p, mmu-miR-466b-3p, mmu-miR-466c-3p, mmu-miR-466d-3p, mmu-miR-466d-5p, mmu-miR-466e-3p, mmu-miR-466e-5p, mmu-miR-466f-3p, mmu-miR-466g, mmu-miR-466i-3p, mmu-miR-466i-5p, mmu-miR-466k, mmu-miR-466l-3p, mmu-miR-466l-5p, mmu-miR-466m-3p, mmu-miR-466n-3p, mmu-miR-466o-3p, mmu-miR-466p-3p, mmu-miR-466p-5p, mmu-miR-466q, mmu-miR-467b-5p, mmu-miR-467f, mmu-miR-467g, mmu-miR-493-3p,
mmu-miR-495-3p, mmu-miR-501-5p, mmu-miR-509-5p, mmu-miR-5098, mmu-miR-5101, mmu-miR-511-3p, mmu-miR-5116, mmu-miR-5119, mmu-miR-5125, mmu-miR-5127, mmu-miR-5135, mmu-miR-539-5p, mmu-miR-541-5p, mmu-miR-544-5p, mmu-miR-546, mmu-miR-574-3p, mmu-miR-574-5p, mmu-miR-590-3p, mmu-miR-592-5p, mmu-miR-599, mmu-miR-665-3p, mmu-miR-667-3p, mmu-miR-668-3p, mmu-miR-669a-3-3p, mmu-miR-669a-3p,
mmu-miR-669b-5p, mmu-miR-669c-3p, mmu-miR-669f-3p, mmu-miR-669m-3p, mmu-miR-669n, mmu-miR-669o-3p, mmu-miR-674-5p, mmu-miR-677-5p, mmu-miR-680, mmu-miR-686, mmu-miR-687, mmu-miR-692, mmu-miR-693-3p, mmu-miR-7001-3p, mmu-miR-706, mmu-miR-708-5p, mmu-miR-709, mmu-miR-712-5p, mmu-miR-717, mmu-miR-743b-5p, mmu-miR-758-3p, mmu-miR-759, mmu-miR-762, mmu-miR-7b-5p, mmu-miR-804,
mmu-miR-873a-5p, mmu-miR-875-5p, mmu-miR-876-5p, mmu-miR-877-5p, mmu-miR-883a-3p, mmu-miR-883a-5p, mmu-miR-883b-3p, mmu-miR-9-5p
